microRNA set: nucleosomal DNA binding (GO:0031492)
Species: Mus musculus
Database: miEAA, GO Annotations indirect mature

microRNAs (35):
- mmu-miR-196a-5p
- mmu-miR-215-5p
- mmu-miR-669f-3p
- mmu-miR-362-3p
- mmu-miR-466d-3p
- mmu-miR-466e-3p
- mmu-miR-1b-5p
- mmu-miR-344d-3p
- mmu-miR-466i-3p
- mmu-miR-467f
- mmu-miR-329-3p
- mmu-miR-467g
- mmu-miR-1839-3p
- mmu-miR-192-5p
- mmu-miR-374c-5p
- mmu-miR-466m-3p
- mmu-miR-297b-3p
- mmu-miR-200c-3p
- mmu-miR-466c-3p
- mmu-miR-466o-3p
- mmu-let-7a-5p
- mmu-miR-374b-5p
- mmu-miR-466b-3p
- mmu-miR-122-5p
- mmu-miR-466l-3p
- mmu-miR-369-3p
- mmu-miR-33-5p
- mmu-miR-466p-3p
- mmu-miR-344e-3p
- mmu-miR-590-3p
- mmu-miR-410-3p
- mmu-miR-200b-3p
- mmu-miR-466f-3p
- mmu-miR-466a-3p
- mmu-miR-429-3p
